4-Hydroxyandrostenedione glucuronide
Homo sapiens, Harmonizome dataset HMDB Metabolites of Enzymes

Link: http://www.hmdb.ca/metabolites/HMDB10315
Set type: metabolite
Association: protein-metabolite associations by manual literature curation
Measurement: association by literature curation

Genes (19):
GUSB, UGT1A1, UGT1A10, UGT1A3, UGT1A4, UGT1A5, UGT1A6, UGT1A7, UGT1A8, UGT1A9, UGT2A1, UGT2A3, UGT2B10, UGT2B11, UGT2B15, UGT2B17, UGT2B28, UGT2B4, UGT2B7
